# doxorubicin transport (GO:1900753)

Organism: Mus musculus
Source: miEAA, GO Annotations indirect mature

microRNAs (2):
mmu-miR-19b-3p mmu-miR-301b-3p
